# ZNF829 (zinc finger protein 829)

Organism: Homo sapiens
Source: ChEA3 tissue library, innate immunity
Content: genes co-expressed with the factor in samples of this tissue

Co-expressed genes (300):
MCF2L2, SPINK9, CA5A, ZBTB8B, GCNT3, PGM5P2, RPS6KA5, SAG, FAM221A, NEK5, KCNJ6, TCF23, ZNF891, ZBTB8A, ZNF26, RP11-111M22.2, PCDHB1, CRPPA, ZNF665, DEPDC4, MYLK3, ZNF442, CYP3A5, SPIRE2, KIF6,
ZNF835, SCRG1, PLPP2, PGBD4, EFCAB11, ZC3H8, MGAT4C, WDR31, RBM22P2, NOS1, TRIM73, NPFFR1, CHST6, RASEF, METTL21A, CHST12, HNRNPA1P54, MAB21L3, PLA2R1, GSDMB, GSTO2, AC073065.3, CIBAR1P2, ASB3, FBXL18,
FAM228B, KLRD1, SLC35A3, TRIM72, SACK1F, ZNF527, FAM107A, CRX, CMB9-22P13.1, CFAP221, METTL8, CNKSR3, PKD1L2, ZNF280B, RIC8B, C2orf81, RNFT2, CFAP92, SPP2, ZNF383, RAD54L2, ZNF850, TYRO3, MYO15A, RP11-307A17.2,
TMPRSS4, GPLD1, ALG14, GEMIN6, RP5-994D16.11, PPIAL4G, CFAP97D1, MANSC1, ZNF426, HERC2P8, PDE4C, ETFBKMT, AL023875.1, TSSC2, ZNF716, EFCAB12, OPRD1, ZNF793, CDKL5, ZBTB25, TSPAN10, CYP1A2, PPP1R13L, BTBD9, KIR3DX1,
CATSPERG, TOGARAM2, AC008132.13, ZNF546, CEP41, RHD, DAND5, HERC2P5, RIMS2, C2CD3, KCNH5, ADAMTSL3, GTF2IRD2, TMTC3, EXPH5, MMS22L, MARVELD2, HLA-V, AC008914.1, TBC1D8B, RP11-583F2.1, REXO1L1P, PDE11A, LRRC2, WFDC1,
C6orf132, RP11-578F21.4, DCD, ELAPOR1, CFAP74, RP11-229P13.2, LIPH, GDPGP1, ACSBG1, SLC35E3, IRAK1BP1, PRSS27, C4orf36, RIC3, ZNF397, NAALADL2, LYPD5, KCNG4, ZNF70, CPEB1, SHROOM4, ZNF493, NMD3, NAP1L6P, POTEC,
SLC9A4, CYP4F8, GABBR2, CYB5R5, AFG2A, TRMT9B, TFAP4, CFAP54, CFAP69, SLC25A16, SRGAP1, TRIML2, EFCAB5, GJD2, LCLAT1, RP11-93O17.2, TMEM212, RP11-451G4.2, COL28A1, SLC35G5, MRPS23, SLC3A1, CCDC122, SLC13A5, GUSBP3,
GABPB2, ABO, MGA, SIX3, WTIP, FRK, SCLY, FGF13, RP11-484L7.1, SMAD2, ZNF667, SPATA17, RP11-38O23.4, KCNE4, CDH19, LMOD3, FBXO15, AARD, CLDN4, RAD52, CCT6B, CACNA1A, PLAG1, SLC24A2, KLK2,
FAM227A, SPATA6L, HTN1, OR9Q1, ADAM32, MS4A2, SLC15A1, ATP10B, SULT1B1, DMAC2L, ZNF774, DNASE1, ATAD3C, LRRC74B, LYRM7, PTPN14, DPP6, COL8A1, SCYL3, C15orf40, Z97634.3, ZNF585B, GYG2P1, INMT, SKINT1L,
ANKS4B, USHBP1, STAP2, AC006509.7, ZIK1P1, ZNF268, GNRHR2, AC156455.2, ARID5B, LRRC74BNL, C8orf34, PDE10A, YIPF4, CTD-2554C21.2, CTD-2521M24.4, MYCBPAP, DNAL1, POLN, ZNF462, NEUROD1, SYT14, DNAH2, HOXB13, FANCD2, RP11-358L22.2,
RILPL1, TTLL5, TMEM144, HSD17B2, ONECUT3, ERBB3, RP11-350O14.18, HINFP, MOGAT3, MINAR2, HEPACAM, NOPCHAP1, ARHGEF26, CTD-2062F14.2, GPALPP1, FLRT2, MROH7, POU2AF1, ZNF556, GOLGA6L2, AC073333.1, EYA1, ZNF7, DENND2C, GRAMD4P3,
ZNF483, MOG, ZNF440, TTC19, SHOX, HYKK, GOLGA6L22, AC074141.3, AC009060.1, ANXA8L1, CYP46A1, CCDC158, ZYG11A, EML6, RP11-15G8.1, ACSL6, RP11-324H7.1, MARVELD3, AC004386.4, ZNF788P, INPP5F, ERCC4, RPAP2, ANKS1B, ABCC9
